C-C chemokine receptor activity
Mus musculus, Gene Ontology annotations

Combining with a C-C chemokine and transmitting the signal from one side of the membrane to the other to initiate a change in cell activity. C-C chemokines do not have an amino acid between the first two cysteines of the characteristic four-cysteine motif.

Identifier: GO:0016493
Parent terms: is a chemokine receptor activity
Child terms with annotated genes: C-C motif chemokine 19 receptor activity (1); C-C motif chemokine 21 receptor activity (1)
Aspect: molecular function
Evidence codes: IBA biological aspect of ancestor; IDA direct assay; IEA electronic annotation; IMP mutant phenotype; ISO sequence orthology; ISS sequence or structural similarity

Genes annotated directly (18):
- Ackr2 (atypical chemokine receptor 2): enables, IDA PMID:9139699; IBA
- Ccr1 (C-C motif chemokine receptor 1): enables, IDA PMID:7594543; IEA; IBA; ISO
- Ccr10 (C-C motif chemokine receptor 10): enables, IDA PMID:10725696; IEA; IBA
- Ccr1l1 (C-C motif chemokine receptor 1 like 1): enables, IEA; IBA; ISO
- Ccr2 (C-C motif chemokine receptor 2): enables, IDA PMID:8631787; IDA PMID:8662823; IEA; IBA; 1 more
- Ccr3 (C-C motif chemokine receptor 3): enables, IDA PMID:7594543; IEA; IBA; ISO
- Ccr4 (C-C motif chemokine receptor 4): enables, IMP PMID:10811868; IEA; IBA; ISO
- Ccr5 (C-C motif chemokine receptor 5): enables, IDA PMID:8631787; IEA; IBA; ISO; 1 more
- Ccr6 (C-C motif chemokine receptor 6): enables, IDA PMID:20068036; IEA; IBA; ISO
- Ccr7 (C-C motif chemokine receptor 7): enables, IMP PMID:10520991; IEA
- Ccr8 (C-C motif chemokine receptor 8): enables, IDA PMID:9670926; IEA; IBA
- Ccr9 (C-C motif chemokine receptor 9): enables, IDA PMID:10623805; IEA; IBA
- Ccrl2 (C-C motif chemokine receptor-like 2): enables, IBA; ISS PMID:9563519
- Cxcr3 (C-X-C motif chemokine receptor 3): enables, IBA; IEA; ISO
- Gpr75 (G protein-coupled receptor 75): enables, IDA PMID:17001303; IBA
- Mas1 (MAS1 proto-oncogene, G protein-coupled receptor): enables, ISS; ISO
- Mrgprx1 (MAS-related GPR, member X1): enables, ISS; ISO
- Mrgprx2 (MAS-related GPR, member X2): enables, ISS; ISO

Genes annotated directly: enables, IBA (9):
Cxcr6, Xcr1, Cx3cr1, Cxcr2, Ackr3, Cxcr1, Cxcr4, Cxcr5, Ackr4

Genes annotated directly: enables, ISO (12):
- Mrgpra2a (MAS-related GPR, member A2A)
- Mrgpra3 (MAS-related GPR, member A3)
- Mrgpra4 (MAS-related GPR, member A4)
- Mrgpra5 (MAS-related GPR, member A5)
- Mrgpra8 (MAS-related GPR, member A8)
- Mrgpra9 (MAS-related GPR, member A9)
- Mrgprb1 (MAS-related GPR, member B1)
- Mrgprb2 (MAS-related GPR, member B2)
- Mrgprb3 (MAS-related GPR, member B3)
- Mrgprb4 (MAS-related GPR, member B4)
- Mrgprb5 (MAS-related GPR, member B5)
- Mrgprb8 (MAS-related GPR, member B8)
